Organism: Macaca mulatta
Source: Gene Ontology annotations
Aspect: biological process
Evidence codes: IBA biological aspect of ancestor; IEA electronic annotation

Genes annotated directly (1):
- LRPPRC (leucine rich pentatricopeptide repeat containing): involved in, IBA

Genes annotated directly: involved in, IEA (5):
- ALKBH1 (alkB homolog 1, histone H2A dioxygenase)
- MTG2
- NSUN3 (NOP2/Sun RNA methyltransferase 3)
- SHMT2 (serine hydroxymethyltransferase 2)
- TACO1 (translational activator of cytochrome c oxidase I)

Further genes annotated to more specific terms (11):
- DDX3X (DEAD-box helicase 3 X-linked)
- FASTKD3 (FAST kinase domains 3)
- MALSU1
- MPV17L2
- NFAT5 (nuclear factor of activated T cells 5)
- RMND1 (required for meiotic nuclear division 1 homolog)
- RPUSD3 (RNA pseudouridine synthase D3)
- RPUSD4 (RNA pseudouridine synthase D4)
- SLC6A6 (solute carrier family 6 member 6)
- TRUB2 (TruB pseudouridine synthase family member 2)
- UQCC2 (ubiquinol-cytochrome c reductase complex assembly factor 2)

GO term: regulation of mitochondrial translation
Any process that modulates the frequency, rate or extent of the chemical reactions and pathways resulting in the formation of proteins by the translation of mRNA in a mitochondrion.
Identifier: GO:0070129
Synonyms: regulation of mitochondrial protein anabolism; regulation of mitochondrial protein biosynthesis; regulation of mitochondrial protein formation; regulation of mitochondrial protein synthesis
Parent terms: is a regulation of translation; is a regulation of mitochondrial gene expression
Regulates: regulates mitochondrial translation
Child terms with annotated genes: negative regulation of mitochondrial translation (1); positive regulation of mitochondrial translation (11)
